Structure: presumptive wing vein
Species: Drosophila melanogaster
Database: Alliance of Genome Resources curated wild-type expression
Description: Region of the wing pouch that will develop into a wing vein.
Identifier: FBbt:00046035
Synonyms: pro-vein; provein
Parent terms: is a anlage; part of wing pouch
Child terms with annotated genes: presumptive wing vein L1 (4); presumptive wing vein L2 (2); presumptive wing vein L3 (10); presumptive wing vein L4 (7); presumptive wing vein L5 (7)

Genes expressed here (11):
- CG7201 (uncharacterized protein): (third instar larval stage, RNA in situ) PMID:17174297
- cv (crossveinless): (pupal stage P6, RNA in situ) PMID:15936330
- cv-2 (crossveinless 2): (pupal stage P6, RNA in situ) PMID:20036230
- Delta (delta): (wandering third instar larval stage, immunohistochemistry) PMID:16414040
- Dtg (Dpp target gene): (third instar larval stage, RNA in situ) PMID:22595244
- klu (klumpfuss): (third instar larval stage, in situ reporter) PMID:9272953
- Mad (Mothers against dpp): (pupal stage P6, immunohistochemistry) PMID:15936330
- rho (rhomboid): (wandering third instar larval stage, RNA in situ) PMID:15073155
- Ser (Serrate): (third instar larval stage, in situ reporter) PMID:20226663
- sog (short gastrulation): (adult stage, immunohistochemistry) PMID:20017203
- Sulf1 (Sulfated): (third instar larval stage, RNA in situ) PMID:22595244

Further genes annotated to more specific terms (9):
- aos (argos)
- AdamTS-B (ADAM metallopeptidase with thrombospondin type 1 motif B)
- hbs (hibris)
- caup (caupolican)
- Mkp3 (Mitogen-activated protein kinase phosphatase 3)
- ab (abrupt)
- E(spl)m8-HLH (Enhancer of split m8, helix-loop-helix)
- ara (araucan)
- kni (knirps)
